Organism: Homo sapiens
Source: ChEA3 tissue library, liver
Content: genes co-expressed with the factor in samples of this tissue

Co-expressed genes (300):
IGFN1, CSN1S2AP, RP11-432M8.21, TEX101, KCNK3, PCDH19, RP11-571E6.4, TAS2R7, TBX4, CACNA1S, GML, RP11-643N23.1, RHOT1P2, GS1-309P15.3, AL133475.1, MYH7B, CHGB, GXYLT1P2, RP11-293G6__B.8, TAS2R9, RP11-777B9.5, NKD1, CYP11B1, EP400, RP11-159H10.4,
ANAPC1P1, MBNL3, GEMIN8P3, MTND3P5, AC104651.3, FAM149B1P1, RP11-12A20.4, ZNRF3, RP11-78F17.3, RP11-962G15.2, SIGLEC31P, HDAC4, AL162151.3, AC009541.1, FBXL7, RP11-524L6.4, FAM169A, ZFHX4, KDM2B, RP11-402P6.2, ZNF704, AMER1, TBX5, FREM1, MTND3P22,
KIF3A, MTCO3P39, RP5-967N21.2, RP11-556G22.1, STAR, IRS1, ROCK2, PEG3, NRP2, GPRC5D, PRR27, GIGYF2, ASH1L, CYP11B2, ASXL2, RP11-359P18.5, SRCAP, RP11-763B22.7, GREB1, CYP4F29P, MTHFD2P3, EEF1A1P5, MATN3, BECN2, WNK1,
MTCO3P16, PRRC2C, NFAT5, PRKD3, SNRPD2P2, ZNF503, VSTM4, EHMT1, LIX1, GARIN5B, ERC1, SNTG1, FAM193A, GRPR, FRRS1L, ZNF965P, QPCT, LIPE, RP4-799P18.5, FARP1, CHRNA3, ARHGEF11, EPHA6, RERE, INSRR,
MAP3K15, RP1-196A12.1, PRRC2B, TSC1, RP11-597M17.2, ANKRD20A11P, GDNF, CAMSAP2, CNTNAP3P2, APCDD1, DCAF13P2, SAFB, MTA3, RP11-19N8.3, MTND3P6, PTPRS, MAP4K4, ATXN2, PGM5P2, MKRN5P, ASCL5, LDLR, MCFD2, FBXO31, ROBO1,
MED12, SOS1, BAZ2A, LRP4, AC016561.1, MTCL2, CNN3P1, CREBBP, RPTOR, SNX18P13, MYF5, RBM12B, SIAE, BCL9, TWIST2, RP11-195E2.1, EIF4BP1, GRIK2, PGAP1, CABS1, GATAD2B, OR5V1, SRRM5, ZCCHC14, ANKHD1-EIF4EBP3,
XYLT1, NPIPB5, RP11-259G18.2, TRH, PRR12, RP4-614C10.1, KIAA1958, ZNF608, RP11-161H23.10, TMSB4XP6, SAFB2, MYO9B, CYP4F35P, ATN1, GPRASP1, CILK1, STXBP1, ZC3H11A, RP3-455E7.1, RP11-1415C14.3, MRC2, CH17-64J14.4, RP11-1070B7.1, GOLGA3, SNX30,
FARP2, WFIKKN2, HSPA12A, RP11-432M8.19, BRD4, TRIM42, RASL10B, DRC11, C2CD2, NR5A1, PBX1, ANKRD11, PKD1P6, SYTL2, PLPPR1, MORC2, XXBAC-B476C20.11, TCF20, DLX3, CSRNP3, ATP2B3, ASTN1, SETD1B, RNF43, SNRPGP9,
ZSWIM5, RIMBP3B, MEX3A, SULT4A1, RIMS4, AGO2, CAD, CCND2, TNKS, RBMX2P1, TLE2, VCAN, SLC13A4, USP34, PRSS56, ABL1, KMT2D, RP11-290L7.3, SKI, DCTN1, TCF7, VDAC1P12, NPTX1, CACHD1, TMEM196,
SAP130, MID1, ARHGAP39, BDP1, AC141586.5, RP11-153M7.1, RBM19, CRIPTO, YLPM1, GRAMD1B, DACT1, ZIM2, TSPAN11, SETD1A, KIF7, CTNNA2, RXFP3, PTCH1, NOS1AP, CCDC93, SMAD7, CNOT3, CTC-512J12.6, COLGALT2, BRPF3,
MTR, GON4L, PPP1R2C, TULP3, PGM5, ZC3H4, KIF26B, GGA2, WIF1, RP11-1166P10.7, MTND6P7, PDZRN3, LARP1P1, NPIPB6, NXPH3, UBAP2L, RP11-357E16.1, PDGFRB, NACC1, PKD1, FGD1, TNNI2, HTT, DLX2, GDF7,
CYP11A1, RP11-1081K18.1, MYCN, MAML1, GTF3C1, SUPT6H, FAM168B, RASD2, ZC3H18, ASB4, TNFRSF19, RP13-395E19.2, RBM17P3, EP300, DPP10, ASPNAT, SDK1, SCARB1, RASGRF1, SLC23A2, MBTPS1, PITX1, RP11-511I11.1, TEAD2, FSCN1

Transcription factor: TBX3 (T-box transcription factor 3)
